Organism: Macaca mulatta
Source: Gene Ontology annotations
Aspect: cellular component
Evidence codes: IBA biological aspect of ancestor; IEA electronic annotation

Genes annotated directly (3):
- DLD: part of, IEA
- DLST (dihydrolipoamide S-succinyltransferase): part of, IEA
- SEC61A2 (SEC61 translocon subunit alpha 2): part of, IBA; IEA

GO term: oxoadipate dehydrogenase complex
A multi-enzyme complex that catalyzes the oxidative decarboxylation of 2-oxoadipate to glutaryl-CoA, thereby acting in the final step of lysine and tryptophan catabolism in mitochondria. The complex comprises multiple copies of three enzymes referred to as E1, E2 and E3: 2-oxoadipate dehydrogenase (E1), dihydrolipoamide S-glutaryltransferase (E2) and dihydrolipoamide dehydrogenase (E3).
Identifier: GO:0160167
Synonyms: OADHC
Parent terms: is a alpha-ketoacid dehydrogenase complex; is a transferase complex
